Organism: Homo sapiens
Source: Harmonizome
Sets of genes/proteins extracted from pathway figures in research publications using optical character recognition, updated for 2024

AQP4, CD55, CD59, NPS, TLR4 (PMC10308384__F5; Therapeutic strategies to recover ependymal barrier after inflammatory damage: relevance for recovering neurogenesis during development (Pathway Figure Optical Character Recognition, ))
IL1B, IL1R1, IL1RAP, IRAK1, IRAK4, MYD88 (PMC10944040__F2; IL‐1 signaling pathway (Pathway Figure Optical Character Recognition, ))
EGFR, NEDD4, SPEN (PMC1667087__F9; F igure 9.– (Pathway Figure Optical Character Recognition, ))
EGF, EGFR, GRB2, SHE (PMC1446957__F5; In vitro keratinocyte mitosis (Pathway Figure Optical Character Recognition, ))
MUC5AC, MYD88, PAK4, TLR4, TRAF6 (PMC2576563__F7; Tight regulation of MUC5AC mucin induction by pneumolysin via PAK4-JNK and MKP1 signaling pathways (Pathway Figure Optical Character Recognition, ))
EGFR, RYR2, SNAP25, SYT11 (PMC11281541__F10; Hypothetical schema of the protective role of MIN in TBEV-infected Vero cells (Pathway Figure Optical Character Recognition, ))
BBS5, GLI1, GLI3, IFT140, IFT20, RAB8A (PMC11201989__F8; Working model for PD-L1 in the regulation of ciliogenesis (Pathway Figure Optical Character Recognition, ))
PC, PGP, PSD (PMC2685579__F1; Synthetic pathways for polar lipids (Pathway Figure Optical Character Recognition, ))
ANGPT1, ANGPT2, CXCL12, CXCR4, VEGFA (PMC10846991__F4; Overall signaling pathways between podocytes and glomerular endothelial cells (GECs) (Pathway Figure Optical Character Recognition, ))
CA12, NLRP3, PRX, TXNIP (PMC11117976__F8; Immune suppression during bacterial infection (Pathway Figure Optical Character Recognition, ))
C2, LRG1, MID2, ROM1, SIM2 (PMC1847380__F15; Signaling pathways mediating the roles of Rho1 in cell wall assembly and actin organization (Pathway Figure Optical Character Recognition, ))
CD4, FOXP3, IL2RA, IL4R, IL6R, JAK2 (PMC10239166__F1; Transcriptional regulation on effector T cells in the pathogenesis of psoriasis (Pathway Figure Optical Character Recognition, ))
APAF1, FADD, FAS, TRADD (PMC10380735__F1; Molecular Mechanisms of Neuroinflammation in Alzheimer’s Disease, the Consequence of Neural Cell Death (Pathway Figure Optical Character Recognition, ))
ABCG2, BCL2, MT-CO2, EGFR, VCAM1 (PMC2862867__F4; Sites of action of curcumin on cancer cells (Pathway Figure Optical Character Recognition, ))
CPD, POLK, POLN (PMC2646147__F6; A model for three pathways of TLS in mammalian cells (Pathway Figure Optical Character Recognition, ))
APC, CTNNB1, LRP5, MDM2, MTOR (PMC11050203__F1; Activated signaling pathways: (a) the Wnt signaling pathway is activated in the presence of Wnt (Pathway Figure Optical Character Recognition, ))
FRS2, GAB1, GRB2, RET (PMC2764635__F7; Experimental results of Rap1 pathway knockout from Falco et al (Pathway Figure Optical Character Recognition, ))
BAX, BID, FADD (PMC2635670__F1; Apoptosis pathways: The extrinsic or death receptor pathway (left) is triggered by members of the death receptor superfamily such as Fas (Pathway Figure Optical Character Recognition, ))
BDNF, GDNF, MTOR, RET, RHEB (PMC3179880__F2; Functional role of skeletal muscle-derived neurotrophic factors after exercise (Pathway Figure Optical Character Recognition, ))
CAT, KEAP1, MAF, NQO1 (PMC10488162__F4; The Nrf2 signaling pathway in environmental pollutant-related ovarian aging (Pathway Figure Optical Character Recognition, ))
ABCC1, CGAS, IRF3, SLC19A1, TBK1 (PMC11039815__F1; Harnessing the cGAS-STING pathway to potentiate radiation therapy: current approaches and future directions (Pathway Figure Optical Character Recognition, ))
BAD, PINK1, PTEN (PMC11012151__F2; Exercise in Diabetic Nephropathy: Protective Effects and Molecular Mechanism (Pathway Figure Optical Character Recognition, ))
CBL, GAB1, GRB2, HGF, SRC (PMC10571651__F1; Normal physiologic MET receptors form dimers upon HGF signaling, and Cbl binding leads to ubiquitination (Pathway Figure Optical Character Recognition, ))
GALT, LAP3, MALL (PMC1297683__F3; Final network resulting from applications of our integration method to the 18 types of evidence for yeast galactose utilization and a set of network analysis tools (Pathway Figure Optical Character Recognition, ))
APC, CTNNB1, GSK3B, TCF4 (PMC10874752__F13; miR-140-y targets TCF4 to regulate the Wnt signaling pathway and promote embryonic feather follicle development in Hungarian white goose (Pathway Figure Optical Character Recognition, ))
EGFR, KRAS, MTOR, PTEN, RET (PMC11241496__F2; Targeted therapies in RAS-RAF-MAPK pathway (Pathway Figure Optical Character Recognition, ))
DBH, PNMT, TH (PMC10221877__F8; Response of DA metabolic pathway to Cd stress in duckweed (Pathway Figure Optical Character Recognition, ))
CDC42, GRB2, NGF (PMC1574111__F3; Proposed mechanism for FK506-potentiated neurite outgrowth (Pathway Figure Optical Character Recognition, ))
ADH4, ADH5, ENO1, ENO2, PGK1 (PMC1525002__F4; Sequence logo [41] of putative regulatory motif (Pathway Figure Optical Character Recognition, ))
ATM, BAX, BTF3, NDUFS8, PARP1 (PMC10917983__F3; Acrylamide promoted cell apoptosis via the miR-27a-5p-Btf3-ATM-p53 signaling pathway, adapted from Zhang et al (Pathway Figure Optical Character Recognition, ))

Collection: PFOCR Pathway Figure Associations 2024
